# CD56 bright Natural Killer, bonemarrow pelvis

Organism: Homo sapiens
Source: Human Reference Atlas ASCT+B tables
Organ: bonemarrow pelvis

Gene markers (6):
- CLIC3 (CLIC family member 3)
- GZMK (granzyme K)
- KLRB1 (killer cell lectin like receptor B1)
- TRDC (T cell receptor delta constant)
- XCL1 (X-C motif chemokine ligand 1)
- CST7 (cystatin F)

Protein markers (6):
CD16+, CD19-, CD20-, CD3-, CD56+, CD57+/-

Located in: Bone marrow
